microRNA set: L-tryptophan transmembrane transport (GO:1904556)
Species: Homo sapiens
Database: miEAA, GO Annotations indirect mature

microRNAs (270):
hsa-miR-122-5p, hsa-miR-1224-3p, hsa-miR-1226-5p, hsa-miR-1227-5p, hsa-miR-1237-5p, hsa-miR-1249-5p, hsa-miR-1255a, hsa-miR-1255b-5p, hsa-miR-126-3p, hsa-miR-1260a, hsa-miR-1260b, hsa-miR-1264, hsa-miR-1273h-5p, hsa-miR-1285-3p, hsa-miR-1292-5p, hsa-miR-1295a, hsa-miR-132-5p, hsa-miR-140-3p, hsa-miR-149-3p, hsa-miR-1539, hsa-miR-15a-5p, hsa-miR-15b-5p, hsa-miR-16-5p, hsa-miR-181a-2-3p, hsa-miR-184,
hsa-miR-185-3p, hsa-miR-186-5p, hsa-miR-1908-5p, hsa-miR-193a-3p, hsa-miR-193b-3p, hsa-miR-194-3p, hsa-miR-195-5p, hsa-miR-203b-3p, hsa-miR-205-3p, hsa-miR-214-3p, hsa-miR-219b-5p, hsa-miR-22-3p, hsa-miR-223-3p, hsa-miR-24-1-5p, hsa-miR-24-2-5p, hsa-miR-28-5p, hsa-miR-296-3p, hsa-miR-296-5p, hsa-miR-29b-2-5p, hsa-miR-300, hsa-miR-3065-3p, hsa-miR-30a-5p, hsa-miR-30b-3p, hsa-miR-30b-5p, hsa-miR-30c-5p,
hsa-miR-30d-5p, hsa-miR-30e-5p, hsa-miR-3126-5p, hsa-miR-3133, hsa-miR-3135a, hsa-miR-3136-3p, hsa-miR-3139, hsa-miR-3148, hsa-miR-3154, hsa-miR-3155a, hsa-miR-3155b, hsa-miR-3173-3p, hsa-miR-3179, hsa-miR-3180, hsa-miR-3180-3p, hsa-miR-3187-3p, hsa-miR-3187-5p, hsa-miR-3189-3p, hsa-miR-3192-5p, hsa-miR-3196, hsa-miR-3199, hsa-miR-3202, hsa-miR-338-3p, hsa-miR-33a-5p, hsa-miR-33b-5p,
hsa-miR-3611, hsa-miR-3612, hsa-miR-3613-3p, hsa-miR-3619-5p, hsa-miR-3661, hsa-miR-3664-3p, hsa-miR-3689a-3p, hsa-miR-3689b-3p, hsa-miR-3689c, hsa-miR-3689d, hsa-miR-381-3p, hsa-miR-383-3p, hsa-miR-3911, hsa-miR-3929, hsa-miR-3934-3p, hsa-miR-3937, hsa-miR-4260, hsa-miR-4264, hsa-miR-4267, hsa-miR-4270, hsa-miR-4271, hsa-miR-4285, hsa-miR-4302, hsa-miR-4434, hsa-miR-4435,
hsa-miR-4436a, hsa-miR-4441, hsa-miR-4443, hsa-miR-4471, hsa-miR-4475, hsa-miR-4476, hsa-miR-4478, hsa-miR-4481, hsa-miR-4488, hsa-miR-449b-3p, hsa-miR-4510, hsa-miR-4515, hsa-miR-4516, hsa-miR-4530, hsa-miR-4531, hsa-miR-4650-5p, hsa-miR-4663, hsa-miR-4668-5p, hsa-miR-4690-5p, hsa-miR-4691-3p, hsa-miR-4697-3p, hsa-miR-4697-5p, hsa-miR-4700-3p, hsa-miR-4701-5p, hsa-miR-4704-3p,
hsa-miR-4706, hsa-miR-4711-5p, hsa-miR-4716-3p, hsa-miR-4722-5p, hsa-miR-4723-5p, hsa-miR-4725-3p, hsa-miR-4728-5p, hsa-miR-4734, hsa-miR-4745-5p, hsa-miR-4747-5p, hsa-miR-4749-5p, hsa-miR-4755-3p, hsa-miR-4779, hsa-miR-4781-5p, hsa-miR-4796-3p, hsa-miR-4797-5p, hsa-miR-484, hsa-miR-485-5p, hsa-miR-487a-5p, hsa-miR-487b-5p, hsa-miR-493-3p, hsa-miR-5000-3p, hsa-miR-5008-5p, hsa-miR-504-3p, hsa-miR-513b-3p,
hsa-miR-5186, hsa-miR-5187-5p, hsa-miR-5189-5p, hsa-miR-5195-5p, hsa-miR-5196-5p, hsa-miR-5197-3p, hsa-miR-532-3p, hsa-miR-542-3p, hsa-miR-548ag, hsa-miR-548ai, hsa-miR-548ba, hsa-miR-548c-3p, hsa-miR-548p, hsa-miR-548s, hsa-miR-551b-5p, hsa-miR-5584-5p, hsa-miR-5693, hsa-miR-5698, hsa-miR-570-5p, hsa-miR-5700, hsa-miR-5703, hsa-miR-574-5p, hsa-miR-586, hsa-miR-588, hsa-miR-598-3p,
hsa-miR-604, hsa-miR-6085, hsa-miR-612, hsa-miR-6127, hsa-miR-6129, hsa-miR-6130, hsa-miR-6133, hsa-miR-6165, hsa-miR-619-5p, hsa-miR-625-5p, hsa-miR-626, hsa-miR-631, hsa-miR-647, hsa-miR-6499-3p, hsa-miR-650, hsa-miR-6506-5p, hsa-miR-6509-3p, hsa-miR-6512-3p, hsa-miR-6515-5p, hsa-miR-658, hsa-miR-663a, hsa-miR-665, hsa-miR-671-5p, hsa-miR-6720-5p, hsa-miR-6721-5p,
hsa-miR-6724-5p, hsa-miR-6728-5p, hsa-miR-6731-5p, hsa-miR-6734-5p, hsa-miR-6754-5p, hsa-miR-6755-5p, hsa-miR-6757-5p, hsa-miR-6760-5p, hsa-miR-6762-3p, hsa-miR-6773-5p, hsa-miR-6777-5p, hsa-miR-6778-3p, hsa-miR-6779-5p, hsa-miR-6780a-5p, hsa-miR-6780b-5p, hsa-miR-6781-5p, hsa-miR-6785-5p, hsa-miR-6786-3p, hsa-miR-6787-5p, hsa-miR-6791-3p, hsa-miR-6794-5p, hsa-miR-6797-5p, hsa-miR-6799-5p, hsa-miR-6813-5p, hsa-miR-6816-5p,
hsa-miR-6820-5p, hsa-miR-6821-5p, hsa-miR-6823-5p, hsa-miR-6825-5p, hsa-miR-6828-5p, hsa-miR-6829-3p, hsa-miR-6829-5p, hsa-miR-6834-5p, hsa-miR-6836-3p, hsa-miR-6846-3p, hsa-miR-6851-5p, hsa-miR-6853-5p, hsa-miR-6854-5p, hsa-miR-6860, hsa-miR-6870-5p, hsa-miR-6875-5p, hsa-miR-6876-5p, hsa-miR-6877-5p, hsa-miR-6882-3p, hsa-miR-6883-5p, hsa-miR-6884-5p, hsa-miR-6889-5p, hsa-miR-6890-3p, hsa-miR-6891-5p, hsa-miR-7-5p,
hsa-miR-708-5p, hsa-miR-7106-5p, hsa-miR-7111-5p, hsa-miR-7155-3p, hsa-miR-7158-3p, hsa-miR-7160-3p, hsa-miR-7160-5p, hsa-miR-7515, hsa-miR-761, hsa-miR-765, hsa-miR-769-5p, hsa-miR-7847-3p, hsa-miR-7851-3p, hsa-miR-7977, hsa-miR-8052, hsa-miR-8059, hsa-miR-8085, hsa-miR-873-5p, hsa-miR-92b-5p, hsa-miR-9500
